Organism: Escherichia coli K-12
Source: Gene Ontology annotations
Aspect: molecular function
Evidence codes: IBA biological aspect of ancestor; IDA direct assay; IEA electronic annotation; IMP mutant phenotype

Genes annotated directly (10):
- yigL (phosphosugar phosphatase YigL): enables, IDA PMID:16990279; IEA
- ybiV (sugar phosphatase YbiV): enables, IDA PMID:16990279; IEA
- yqaB (fructose-1-phosphate phosphatase YqaB): enables, IDA PMID:16990279; IBA
- yieH (6-phosphogluconate phosphatase): enables, IBA
- ybhA (pyridoxal phosphate/fructose-1,6-bisphosphate phosphatase): enables, IDA PMID:16889420; IDA PMID:16990279
- agp (glucose-1-phosphatase): enables, IBA
- hxpA (hexitol phosphatase A): enables, IDA PMID:16990279; IEA; IBA
- hxpB (hexitol phosphatase B): enables, IDA PMID:16990279; IEA; IBA
- yidA (sugar phosphatase YidA): enables, IDA PMID:16990279; IDA PMID:25527541; IEA
- appA (periplasmic phosphoanhydride phosphatase/multiple inositol-polyphosphate phosphatase): enables, IMP PMID:1429631; IDA PMID:6282821; IBA

Further genes annotated to more specific terms (5):
- fbp (fructose-1,6-bisphosphatase 1)
- glpX (fructose-1,6-bisphosphatase 2)
- otsB (trehalose-6-phosphate phosphatase)
- yggF (fructose 1,6-bisphosphatase YggF)
- yihX (alpha-D-glucose-1-phosphate phosphatase YihX)

GO term: sugar-phosphatase activity
Catalysis of the reaction: sugar phosphate + H2O = sugar + phosphate.
Identifier: GO:0050308
Synonyms: sugar-phosphate phosphatase activity; sugar-phosphate phosphohydrolase activity
Parent terms: is a carbohydrate phosphatase activity
Child terms with annotated genes: 2-deoxyglucose-6-phosphatase activity (1); trehalose-phosphatase activity (1); glucose-1-phosphatase activity (2); fructose 1,6-bisphosphate 1-phosphatase activity (3); sugar-terminal-phosphatase activity (1)
